Organism: Candida dubliniensis CD36
Source: Gene Ontology annotations
Aspect: biological process
Evidence codes: IEA electronic annotation

Genes annotated directly: acts upstream of or within, IEA (6):
CD36_41840, COF1, RVS161, CD36_00310, MLC1, CD36_26170

GO term: mitotic actomyosin contractile ring assembly
Any actomyosin contractile ring assembly that is involved in mitotic cytokinesis.
Identifier: GO:1903475
Synonyms: actomyosin contractile ring assembly involved in cytokinesis after mitosis; contractile ring assembly involved in mitotic cytokinesis; cytokinesis, actomyosin contractile ring assembly involved in mitotic cytokinesis
Parent terms: is a actomyosin contractile ring assembly; is a assembly of actomyosin apparatus involved in mitotic cytokinesis
